# high-affinity L-glutamate transmembrane transporter activity

Organism: Macaca mulatta
Source: Gene Ontology annotations
Aspect: molecular function
Evidence codes: IEA electronic annotation

Enables the transfer of glutamate from one side of a membrane to the other. In high-affinity transport the transporter is able to bind the solute even if it is only present at very low concentrations.

Genes annotated directly (3):
- SLC1A2 (solute carrier family 1 member 2): enables, IEA
- SLC1A3 (solute carrier family 1 member 3): enables, IEA
- SLC1A1 (solute carrier family 1 member 1): enables, IEA

Identifier: GO:0005314
Parent terms: is a L-glutamate transmembrane transporter activity; is a glutamate:sodium symporter activity
